GO0045988 negative regulation of striated muscle contraction
Mus musculus, miEAA, miRWalk GO mature

microRNAs (7):
mmu-miR-34b-5p, mmu-miR-7b-5p, mmu-miR-425-5p, mmu-miR-26a-5p, mmu-miR-9-5p, mmu-miR-24-3p, mmu-miR-541-5p
